Organism: Homo sapiens
Source: Enrichr library Jensen DISEASES
Set type: genes associated with a disease
Resource: http://diseases.jensenlab.org/

Genes (9):
ZNF667-AS1, P3H2, HOXD13, CDC42SE1, SPEG, BAZ2B, EDNRA, KSR1, TXLNG

Gene set: Scarlet fever
